Organism: Drosophila melanogaster
Source: Alliance of Genome Resources curated wild-type expression

Genes expressed here (10):
- AstA (Allatostatin A): (adult stage, immunohistochemistry) PMID:27689358; (adult stage, in situ reporter) PMID:27689358
- Crz (Corazonin): (adult stage, in situ reporter) PMID:23197833; (adult stage, immunohistochemistry) PMID:23197833
- CrzR (Corazonin receptor): (adult stage, in situ reporter) PMID:23197833
- Dh44-R1 (Diuretic hormone 44 receptor 1): (adult stage, in situ reporter) PMID:25702579; (adult stage, RNA in situ) PMID:25702579
- dsx (doublesex): (adult stage, in situ reporter) PMID:20454565
- Gr8a (Gustatory receptor 8a): (adult stage, in situ reporter) PMID:36691619
- Lgr3 (Leucine-rich repeat-containing G protein-coupled receptor 3): (pharate adult stage P14, in situ reporter) PMID:26884206; (pupal stage P6, transcript expression) PMID:26884206; 8 more
- Octbeta1R (Octopamine beta1 receptor): (adult stage, in situ reporter) PMID:25743690
- Tdc2 (Tyrosine decarboxylase 2): (adult stage, in situ reporter) PMID:17928454
- TkR86C (Tachykinin-like receptor at 86C): (adult stage, immunohistochemistry) PMID:19022310

Further genes annotated to more specific terms (3):
- Pdf (Pigment-dispersing factor)
- Ugt36A1 (UDP-glycosyltransferase family 36 member A1)
- dimm (dimmed)

Structure: adult abdominal neuromere
Posteriormost of the four major neuropils of the ventral nerve cord, composed of the fused abdominal neuromeres A1 through A8 (Court et al., 2020).
Identifier: FBbt:00110173
Synonyms: abdominal center; abdominal nerve center; AbGng; AC; adult abdominal ganglion; AG
Parent terms: is a abdominal neuromere; is a adult neuromere; part of adult abdominal segment; part of adult ventral nerve cord
Child terms with annotated genes: Pdf neuron of abdominal neuromere (3)
